small protein activating enzyme binding
Homo sapiens, Gene Ontology annotations

Binding to a small protein activating enzyme, such as ubiquitin-activating enzyme.

Identifier: GO:0044388
Parent terms: is a enzyme binding
Aspect: molecular function
Evidence codes: IPI physical interaction

Genes annotated directly (5):
- PARK7 (Parkinsonism associated deglycase): enables, IPI with UBA2 PMID:15983381
- SAE1 (SUMO1 activating enzyme subunit 1): enables, IPI with UBA2 PMID:15660128
- SUMO1 (small ubiquitin like modifier 1): enables, IPI with UBA2 PMID:15660128
- UBA2 (ubiquitin like modifier activating enzyme 2): enables, IPI with SAE1 PMID:15660128
- UBE2I (ubiquitin conjugating enzyme E2 I): enables, IPI with UBA2 PMID:15660128
